Organism: Rattus norvegicus
Source: Gene Ontology annotations
Aspect: biological process
Further genes annotated only to more specific terms: 546
Evidence codes: IBA biological aspect of ancestor; IEA electronic annotation; ISO sequence orthology; ISS sequence or structural similarity

Genes annotated directly (5):
- Fbxl5 (F-box and leucine-rich repeat protein 5): involved in, IEA
- Slc4a4 (solute carrier family 4 member 4): involved in, IEA
- Slc4a5 (solute carrier family 4 member 5): involved in, IEA
- Unc80 (unc-80 subunit of NALCN channel complex): involved in, IBA
- Wnk1 (WNK lysine deficient protein kinase 1): involved in, ISS; ISO

GO term: monoatomic cation homeostasis
Any process involved in the maintenance of an internal steady state of monoatomic cations within an organism or cell. Monatomic cations (also called simple cations) are cations consisting of exactly one atom.
Identifier: GO:0055080
Parent terms: is a monoatomic ion homeostasis
Child terms with annotated genes: regulation of pH (99); magnesium ion homeostasis (16); intracellular monoatomic cation homeostasis (466); copper ion homeostasis (20); manganese ion homeostasis (6); calcium ion homeostasis (261); potassium ion homeostasis (33); sodium ion homeostasis (41); multicellular organismal-level iron ion homeostasis (34)
